GOBP_RAL_PROTEIN_SIGNAL_TRANSDUCTION
Mus musculus, MSigDB 2026.2.Mm, GO biological process

Ral protein signal transduction

Exact source: GO:0032484

Members (7):
- Nkiras1 (NFKB inhibitor interacting Ras-like protein 1)
- Nkiras2 (NFKB inhibitor interacting Ras-like protein 2)
- Ralgapa2 (Ral GTPase activating protein, alpha subunit 2 (catalytic))
- Ralgapb (Ral GTPase activating protein, beta subunit (non-catalytic))
- Ralgps1 (Ral GEF with PH domain and SH3 binding motif 1)
- Ralgps2 (Ral GEF with PH domain and SH3 binding motif 2)
- Rgl2 (ral guanine nucleotide dissociation stimulator-like 2)
